# meiotic DNA double-strand break processing involved in reciprocal meiotic recombination (GO:0010705)

Organism: Mus musculus
Source: miEAA, GO Annotations indirect mature

microRNAs (10):
- mmu-miR-3097-3p
- mmu-miR-717
- mmu-miR-3473d
- mmu-miR-544-5p
- mmu-miR-674-5p
- mmu-miR-713
- mmu-miR-124-3p
- mmu-miR-136-5p
- mmu-miR-3473c
- mmu-miR-509-5p
